# layer 2 of PaS

Organism: Mus musculus (genes given as human orthologs)
Source: Harmonizome dataset Allen Brain Atlas Adult Mouse Brain Tissue Gene Expression Profiles
Set type: tissue
Association: gene-tissue associations by differential expression of gene across tissues
Measurement: gene expression by in situ hybridization

High expression (336):
DPPA2, OR5AR1, TMEM255B, PCDHB12, CDC25C, FDX1, TMEM44, SLC8B1, TMEM236, HCAR1, IL1RAPL2, GPCPD1, SATB1, DSC3, SFRP5, KHDRBS2, POLE, DOK5, SLC16A5, TOP2B, RNF207, HSD17B6, DCC, MSR1, PKDREJ,
PTH2R, CDC25B, BRD9, PDE4A, SCO1, MTMR7, COX4I2, CD300LF, EXOC3L1, FABP6, CDK2, CIP2A, GPRASP1, SLMAP, ZBTB16, RSL24D1, ARHGEF16, SLC15A1, VEZF1, SH3BP2, HS6ST3, AHRR, RPH3AL, TAFA2, MAD2L1BP,
CEMIP, RP9, IDH3A, UBXN2B, CCNG1, PRDX2, LHX2, CLEC12A, UBE2L6, TCEAL6, CERCAM, RXFP1, CD44, NEUROD6, P2RY6, MDP1, E2F8, FIZ1, ST3GAL1, RHCG, FBXL5, NT5C1B, RARG, AKT3, UBE2I,
BIK, TMEM45B, OXGR1, PLCXD3, RAG1, BMP4, CCL4, SLC25A45, CA1, DDX42, CACNB4, EPHA5, XRCC3, SLC26A1, ABCB7, SLAMF6, PTPRE, TMEM221, DTYMK, PLCH1, LOC102723545, TGIF2LX, POLR2C, SINHCAF, GRM2,
C7, SLC16A12, LGALS4, CDK14, ADCY8, TCF4, SPINT1, MYADM, ASAP1, RGS18, PACS1, AP3B2, ITGB3BP, TMC1, PCBD2, ARL6IP5, PITX3, SIX5, NOAZFP, TIPE3, FOXD3, DNM1L, NUDT19, FOXD1, TENM4,
POU5F1, HTR1A, KNL1, NCEH1, ZNF729, SPATA19, FGF7, TERF2, ADGRA3, TRIAP1, LOXL2, SLC1A2, DKK1, CST6, PODNL1, EFTUD2, CHL1, RNF111, FN1, TSLP, EIF2AK4, CDRT4, TLX1, RHBDD3, CPE,
TRHDE, PKHD1L1, PLA2G2D, GJB2, RSPO2, SBDS, DKK3, KNG1, NAA16, GNPDA1, POP4, CASP4, PHAF1, NR3C2, CPB2, ATP10B, BNIP3L, CACNA2D3, RTF2, CD7, AKR1C3, HAAO, IGDCC3, NFKBID, TRMT9B,
SLC35A1, IER5, ESCO2, KLHL12, PTH1R, CD3E, THBD, NPY1R, DENND1C, RNF43, EFR3A, FLJ22184, ALG14, SMPDL3B, NECAB1, KIF23, MAPK10, ARG2, UBE2W, IL20RB, ARSB, S100G, LAMA3, MYBL1, SPTBN4,
SLC14A2, SUN5, KHDRBS3, ANKRD17, ICA1, TERF2IP, PIWIL4, NTSR2, KIFBP, NDEL1, FCER2, ZMIZ2, CBR3, GALNT18, NOTUM, OR11L1, TMEM38A, NAA20, CDH20, SAMD7, OR56A3, SGCD, ESPNL, OMD, IL38,
RNASE12, ROGDI, ENAM, CPT1C, PWWP3B, MYBPC3, PLA2G15, TEX264, SYT14, LHX4, SOBP, SLC6A12, SPIB, LINS1, VTI1A, OR51S1, LRRC25, CPED1, ABCB6, GPR162, IFITM5, H2BC18, KLF5, MYL2, IQGAP3,
RNF212, ATP12A, HECW1, LAMC1, CHMP2B, DBNDD2, MMP8, SFXN3, VCPIP1, TNFSF15, CLDN1, TXNL4B, KIF2A, TLE3, YPEL3, ATP5PD, GABRA5, BTNL2, CDH12, RHBG, SLC36A2, SLC31A2, PCDHA1, PGM2, TEKT3,
HELB, ZNF473, LRRC39, GAL3ST3, GNG12, FLRT3, SLC30A8, TAAR9, BHLHA9, WDR62, WWOX, TRAM1, ENOPH1, MAP2K4, HAUS7, PSD3, PPP1R14D, NEU1, FAM241B, STRN4, EPHA4, SPACA1, CRX, DNAJB8, AGPAT2,
C3AR1, PCDHB4, PTPRK, ADGRF2P, GORASP1, PRSS58, PMS2, PHF21B, WDR11, FGFR1OP2, PRSS16, WFDC8, PRKCZ, MAFB, PGGT1B, LOXL4, EFNB1, FBXL3, LYSMD2, SF3B5, EFNA2, MRPL55, FBLN1, RMDN1, TMEM100,
ENTPD8, ZNF239, METRNL, GCNT3, SEPTIN6, ARX, CCND3, WFS1, CYP8B1, CRIPT, CCIN

Low expression (446):
CYTH2, CREBZF, CASP8AP2, RASSF6, CFAP54, DRD5, ANKFN1, ZNF217, NOXRED1, SLC10A7, MMP1, UFSP1, MID1, BMX, UPK3B, ADHFE1, MEIOB, EFHC2, CLCA2, LIN54, GPX2, ALOX5, TBC1D10C, CDKL1, ABT1,
VPS4B, LANCL3, NSUN4, FCAMR, STIL, RPP30, DYDC2, OC90, RAB37, PLEKHM3, BMPR1B, TAS2R16, MXD3, BCL2, YTHDC1, SOX5, TSSK4, GHRL, LRRC27, HPSE2, ERP27, H1-3, SLC22A24, NRIP2, FARSA,
ZCRB1, MMP15, TPMT, CST8, BCL2L13, PHF6, GLYAT, POLDIP3, FMNL3, TRIP11, FGGY, APOL6, RNF152, SLC25A25, PTBP2, OLIG3, LYPLAL1, MUSK, TGFBR2, AVIL, ENPP4, GKAP1, HAPLN2, MSH5, MESD,
UBE2O, MRPL41, ITGAM, DERL3, ZNF503, FMO2, ACACB, KATNBL1, CLPTM1, PTRHD1, CLDN12, NDUFAF1, ORAI1, SLC35D2, SLC25A34, RAD51B, FANCM, LOC101929469, CEP89, EVX1, PGK1, PGRMC2, MRPL19, PSTPIP1, FCN1,
PPM1N, CCDC66, SKP1, UPK1B, RHOC, ART3, MMP7, ERI1, ISCU, PRRC2C, TEAD4, TXNDC8, MAPK15, FMO5, COL6A6, RBM5, KLHDC8B, FAM228A, E4F1, NMRAL1, ACRV1, QTGAL, LRRC8C, OSTC, FAM81B,
SLC5A12, FOLR2, EIF4EBP3, SCARA5, DNAH8, PRKCH, SGPP1, NPB, PKD2L2, SLC30A9, NAT1, TMC4, RBBP6, BRICD5, SHLD1, LMO1, TCF15, FAM227B, ADGRF5, DCUN1D4, ZFP30, LAPTM5, TMEM169, SPAG7, ISL2,
DMRTA1, PTK6, RGS9BP, WNT3, TLL2, NAV1, LIPT1, PIK3R4, IBSP, CCL11, TBX2, CDKL4, ZNF3, PLIN3, MAGOHB, FBP1, SNX8, PCYOX1L, BATF, RANBP17, LAMTOR4, GPR75, CHST7, EXOC6, MTAP,
WDFY4, PSMG2, CHIC2, SORL1, ZBTB14, CDH3, DTD1, THUMPD2, DOK2, B4GALNT2, STK32A, MROH6, CDV3, TAS1R3, FAM170B, GTF2IRD1, DRAXIN, PM20D2, GSTCD, PAQR5, FRS3, CDR2, PARN, PADI4, MOSMO,
ACTL6A, FBXO24, ZBTB48, NOP9, SPG7, NOTCH4, ATP6AP1, TFE3, TMEM67, CFAP161, HFM1, CPSF2, BFSP1, TRIM26, NIPBL, KLHL29, DCLRE1B, SPTSSA, PLG, IL15RA, LMCD1, EIF4G1, CDC50B, TGDS, PLEKHG4,
GLT6D1, TJP3, GEN1, DGUOK, VAC14, FAM209B, NKAIN4, C16orf54, NLRP9, TBC1D23, SOS1, CD53, TFPI, MRGPRX2, PPFIA1, NAA80, C1orf174, TIGD4, SPZ1, SLC35F2, PAIP2, SLITRK6, TBK1, BANK1, SPPL2C,
DNAJC25, LSM14B, LPCAT1, GREM2, CCDC116, SYNE4, TYW3, NFATC1, SPAG6, CD300C, LRIF1, UBE2V2, GTF3C6, FXR1, CHORDC1, SMURF2, SMAD2, KPNA7, EPO, CAPN5, PDCL3, POLM, RAD17, SIT1, ANO10,
FGF3, UTS2, NHERF2, RASSF4, PDHB, PCSK4, ENTPD2, SIGIRR, TIMCC, KIZ, TASP1, VWDE, SCN10A, CD300LG, NEK9, ZNF518B, HGS, OSBPL5, INTS2, SLC18A2, OASL, PYROXD2, TMIGD1, SHANK2, UPP2,
PKN2, CCDC191, TNKS, BIRC3, SNX29, EOMES, HEXIM2, RRM2B, TAPBP, RPL8, EAF2, ZDHHC12, PPT2, PHLPP2, SRR, MMEL1, CNR2, ZNF462, SYT4, ATP11C, DNAJB4, ZC3H12C, SGCA, RTRAF, ZFP1,
FANCI, ODAD2, GNL3L, GRHL2, CLCN1, TSLIG3B, TIMM23, TRPM5, ACVR2B, ZC2HC1C, NCF4, ZNF454, IL36A, VCPKMT, ZC2HC1A, CLEC4D, CHAF1A, GATC, NALF1, SRD5A3, TMEM260, TMEM87A, SIM2, TMEM102, WDR35,
C14orf119, CTDP1, AKAP7, ADRA2A, DENND3, ZNF407, MYCBPAP, RASA4, NANOS3, AP1AR, KRT5, DNAJB7, FHAD1, HMGCLL1, TRMT1L, RIOX1, HMGXB4, SP8, NADSYN1, AQP9, QNG1, CRPPA, SLC5A9, DRC7, PNN,
LHFPL3, SLC71A1, TPRG1L, PBDC1, OR10Q1, CACNG4, TBX20, ZHX1, PSMB10, MAPK1IP1L, TMEM87B, AKAP8, CASR, NOC3L, TOP1MT, SRSF1, RBPJ, CYB561D2, MED28, MAPK12, NANOS1, PDZD7, IDH2, ASB11, SLC5A8,
PEX6, SYF2, AGPAT4, PRDM4, DIAPH1, TEX46, ATR, DDX52, FAM193A, RPL13, LIPT2, PITX1, SMIM20, ADAMTS1, ZNF202, TJP1, TRIM39, SEMA5B, HAND1, CNIH2, DYNC1H1, RUFY2, FASTKD2, SAT2, CFAP43,
SOX15, GNG7, TICRR, NODAL, TMEM196, INCENP, SH2B2, NSRP1, GIP, UQCRC2, SRPK1, AKR1E2, POLG2, TMEM208, NHLRC2, PIGY, BNIPL, MRPS2, CFAP69, HSBP1, TEDC1
